NKX6-1 (NK6 homeobox 1)
Homo sapiens, ChEA3 tissue library, lymphatic

Content: genes co-expressed with the factor in samples of this tissue

Co-expressed genes (300):
GCG, PNLIPRP2, CEL, CPA2, CTRB2, CELA3A, CLPS, CTRB1, CPA1, SYCN, INS, AC104389.1, AQP12B, GP2, RBPJL, CHGA, REG3G, PTF1A, HBG1, PRSS1, HBE1, HBZ, CCKAR, ALAS2, EPB42,
HBG2, HBM, HBA2, DLK1, RP6-149D17.1, CRYBA2, AQP12A, PLA2G1B, TRIM10, GYPA, SERPINI2, CTRC, SPTA1, HBA1, TMCC2, CPB1, PNLIPRP1, DPEP1, AHSP, HEMGN, KCNK16, CRABP1, GYPB, SFRP5, ANK1,
HBBP1, SST, MADCAM1, GATA1, SLC4A1, SPTB, HBQ1, PLPPR5, IGF2, ASTN1, CELA3B, LY6G6D, RHAG, BPGM, GFRA3, XPO7, VWA5B2, PRSS35, HMBS, PPY, XK, RNF186, SPINK1, TMEM196, SHISA7,
TCF21, OSBP2, SEMA6D, MAGEL2, MIMS3P, RP11-307E17.11, SCGN, GATA5, DAMA-236L13.19, AQP8, KLF1, CFTR, TRIM58, PRSS3P2, DADB-110M10.7, XXBAC-BPG32J3.19, DCAF12, GAP43, SCG5, ADRA1D, LRRC4B, PRR35, NFE2, RIPOR3, EFNB3,
CTC-756D1.1, SLC25A37, STRADB, CTSE, PHOSPHO1, ATP1B2, ERP27, NYNRIN, GP9, SGCG, PGM5P4, PCDH18, NKX2-5, FRZB, MYL4, PF4, KRT35, CFC1B, GFRA2, LTBP4, KAZALD1, PDGFRB, FECH, MFSD2B, SLC39A5,
MIMS2, SMTNL2, RUNDC3A, UCN3, COL5A1, NCOA4, PLEKHA6, BTBD17, CNTN1, AGTR2, LRRN4, CCDC8, IL17RD, DMTN, SSTR1, KEL, CHRM4, IL22RA1, EFNB1, UBE2O, PTK7, EPHA8, RHCE, ADCYAP1R1, APLNR,
SLC4A4, GPR88, TSPO2, SLC35D3, ELN, TUBB1, MEST, ADGRA2, GPR119, EMILIN1, GATM, TLCD4, TMEM72, PCSK1N, TLX1, MNX1, COL6A6, GRIK2, FAM171A2, BRINP2, RP11-331F4.4, SNCA, CADM2, RNF10, ANTXR1,
NPHS2, IFIT1B, REG1A, LY6G6F, ST8SIA3, NGFR, SLC6A9, KCNH2, COL1A1, KANK4, GPC6, SLC2A1, TGFBI, PHOX2B, STC2, KCTD16, CAPN6, TMEM179, COL3A1, INS-IGF2, SELENBP1, MYT1, ABCC13, ABCB10, EDN3,
GLI2, PLVAP, BCAM, FHDC1, LGMN, TMEM132E, PTPRD, TRAK2, FBN3, OPCML, CTD-2233C11.3, GYPE, MKRN1, P3H2, ITGA2B, KIRREL1, FRAS1, FIBIN, SGCD, IGDCC4, LEFTY1, GAD2, TIMD4, CALCR, CPNE4,
RFX6, CORO2B, NKX3-2, RPS17P8, RHOXF1P3, CHODL, ISYNA1, OIT3, MAGED2, NATD1, PLAC1, CNGA3, YOD1, DNAJC6, TATDN2P3, EDNRA, NPR3, CLDN6, LINGO1, BNIP3L, CETP, KIF12, MARCHF8, PPBP, CNTN4,
LRRC3B, SLC16A9, H1-0, SLC16A12, FBLN5, LY6H, SLC40A1, GUCY1B1, GFI1B, ZNF402P, SERPINI1, EPOR, SLIT2, PLAGL1, PAK5, PIK3R2, PTN, TACR3, SLC14A1, SEMA5A, A4GNT, FGF12, SCTR, PEG3, ADAMTS16,
ZNF503, FAXDC2, VEGFA, CACNA1G, BRSK2, SOX6, VCAM1, FEV, BLVRB, ADAMTS7, GPBAR1, KLHL13, TNFRSF19, UNC5C, NKX2-3, ANK2, ELFN1, WNK2, CACNA2D2, SLC30A8, CTTNBP2, ROR2, TUB, EIF2AK1, TLE2
